GO term: outer dense plaque of desmosome
Species: Macaca mulatta
Database: Gene Ontology annotations
Description: The desmosomal part containing plakoglobins, plakophilins, the N-termini of desmoplakins, as well as the cytoplasmic tails of the desmosomal cadherins, which together attach the plaque to the plasma membrane.
Identifier: GO:0090636
Parent terms: is a cellular anatomical structure; part of desmosome
Aspect: cellular component
Evidence codes: ISS sequence or structural similarity

Genes annotated directly (2):
- ACTN1 (actinin alpha 1): located in, ISS
- VCL (vinculin): located in, ISS
